nicotinamide adenine dinucleotide
Homo sapiens, DSigDB

Evidence: text mining of abstracts

Genes named with it (82):
- QPRT (quinolinate phosphoribosyltransferase): PMID 20118370, 20118370, 23192029, 23192029, 20047307, 20047307
- ATP1A3 (ATPase Na+/K+ transporting subunit alpha 3): PMID 20470215, 22339640, 22242017, 22242017, 23339850, 21870261
- PALS2 (protein associated with LIN7 2, MAGUK p55 family member): PMID 25072851, 22315973, 20926581, 22565216, 24670778, 22776298
- NMNAT2 (nicotinamide nucleotide adenylyltransferase 2): PMID 20857515, 20943658, 20954240, 23226106, 24042441, 24042441
- RNASEH2A (ribonuclease H2 subunit A): PMID 23240583, 22740640, 22740640, 22740640, 22523229
- DECR1 (2,4-dienoyl-CoA reductase 1): PMID 23702245, 23868449, 23289306, 23246519, 21526340, 22550069
- NONO (non-POU domain containing octamer binding): PMID 24938174, 21843965, 23880858, 22941645, 21416483, 24629563
- HPD (4-hydroxyphenylpyruvate dioxygenase): PMID 19902144, 21203970, 22315973, 23300904, 23640862, 21339825
- PTK2B (protein tyrosine kinase 2 beta): PMID 19940131, 24611062, 20814433, 23696827, 21416227
- SOD1 (superoxide dismutase 1): PMID 22177540, 24512664, 22117688, 22091587, 21166653, 20127234
- SIRT7 (sirtuin 7): PMID 23908846, 21614150, 23016857, 22743824, 24069483
- IGFBP1 (insulin like growth factor binding protein 1): PMID 23066506, 20045394, 20045394, 24670778, 25000562, 24602114
- PPT1 (palmitoyl-protein thioesterase 1): PMID 19592035, 21507066, 23608737, 21738528, 20136693, 21397017
- SIRT6 (sirtuin 6): PMID 21946623, 20047575, 22449973, 21517779, 21614150, 23016857
- SIRT3 (sirtuin 3): PMID 22708561, 25016869, 25016869, 20413424, 20644252, 23209156
- CRYZ (crystallin zeta): PMID 21206700, 21721157, 21332190, 23458878, 23257428, 23514035
- BCL2 (BCL2 apoptosis regulator): PMID 23994576, 23333241, 22751989, 21474673, 20012353, 21241678
- AURKB (aurora kinase B): PMID 21483791, 21133850, 22740640, 20413785, 22438257, 22438257
- SLC25A20 (solute carrier family 25 member 20): PMID 21104016, 23531116, 22295911, 22352983, 20447392, 21346271
- ALDH1B1 (aldehyde dehydrogenase 1 family member B1): PMID 23224332, 22915233, 23454351, 23454351, 23454351, 20955166
- LDHA (lactate dehydrogenase A): PMID 22319152, 21452844, 24040179, 20405943, 20024190, 23739677
- NFKB2 (nuclear factor kappa B subunit 2): PMID 20411356, 21293192, 24056172, 21409386, 24333653
- TAOK1 (TAO kinase 1): PMID 23547809, 24022598, 25072851, 21409386, 20975550, 21709297
- CASP3 (caspase 3): PMID 19892992, 21366272, 23823317, 23403179, 22037978, 21480389
- PNPLA3 (patatin like domain 3, 1-acylglycerol-3-phosphate O-acyltransferase): PMID 21709297, 22629789, 22629725, 24848081, 23445543
- CYP2C8 (cytochrome P450 family 2 subfamily C member 8): PMID 21498632, 23239332, 20516587, 20625934, 24846271, 22577853
- IDH2 (isocitrate dehydrogenase (NADP(+)) 2): PMID 22008468, 22008468, 20127344, 20127344, 23952058
- ROS1 (ROS proto-oncogene 1, receptor tyrosine kinase): PMID 20644252, 22876254, 22589701, 24988301, 22539844, 22319564
- CYBB (cytochrome b-245 beta chain): PMID 22383943, 22427378, 21498647, 21551343, 21551343, 20626609
- DLD (dihydrolipoamide dehydrogenase): PMID 23567525, 22497727, 24794195, 22016788, 24251446, 23797802
- SIRT5 (sirtuin 5): PMID 22767592, 24076663, 23209156, 21517779, 21614150, 22849721
- AKR1B1 (aldo-keto reductase family 1 member B): PMID 22544564, 22043796, 24402199, 21404254, 23708615, 21699927
- TAS2R62P (taste 2 receptor member 62, pseudogene): PMID 23776507, 24402199, 20349184, 24784564, 23607901, 22052907
- RHO (rhodopsin): PMID 24021463, 22653543, 20559692, 21739347, 22700711, 23293585
- SLC7A1 (solute carrier family 7 member 1): PMID 23931278, 20175988, 23514035, 20606811, 24487122, 24487122
- NMNAT1 (nicotinamide nucleotide adenylyltransferase 1): PMID 20857515, 20388704, 22058226, 20954240, 20117162, 22315973
- TSC1 (TSC complex subunit 1): PMID 21596138, 20169165, 20169165, 24042441, 24503539, 23016857
- DDR2 (discoidin domain receptor tyrosine kinase 2): PMID 20820784, 20175988, 23651845, 24158390, 23123743, 24321770
- SLC52A2 (solute carrier family 52 member 2): PMID 23646183, 22283812, 21870261, 21420942, 24504697
- TP53 (tumor protein p53): PMID 21428798, 23526681, 20644252, 22589701, 21195657, 21541336
- CYCS (cytochrome c, somatic): PMID 23646183, 22113495, 22353632, 23794606, 23333241, 22751989
- CBL (Cbl proto-oncogene): PMID 23832361, 23794606, 20160399, 21133850, 20814433, 20814433
- MYC (MYC proto-oncogene, bHLH transcription factor): PMID 22113495, 22992334, 23797802, 21133850, 24410488
- HMOX1 (heme oxygenase 1): PMID 23514035, 23261968, 24260155, 24260155, 24846271, 24428990
- SIRT1 (sirtuin 1): PMID 22080944, 20943487, 24323420, 22198152, 23859614, 24437277
- SIRT2 (sirtuin 2): PMID 21819639, 19370397, 21937767, 21599635, 23226010, 22876953
- GALE (UDP-galactose-4-epimerase): PMID 21645492, 22803333, 21078123, 23732289, 23732289
- ESR2 (estrogen receptor 2): PMID 20136693, 20210774, 20798531, 20102443, 20102443, 20112355
- PARG (poly(ADP-ribose) glycohydrolase): PMID 21366272, 22743307, 24705085, 22767504, 20417190, 24896363
- DHFR (dihydrofolate reductase): PMID 21691086, 22052482, 20160399, 19887595, 23137106, 23197646
- RGS6 (regulator of G protein signaling 6): PMID 21205411, 21498632, 21206028, 20516587, 20727989, 24048943
- NAMPT (nicotinamide phosphoribosyltransferase): PMID 19736255, 23804809, 23804809, 23804809, 24437277, 23262103
- INS (insulin): PMID 19929131, 20169165, 22411915, 22550069, 22691943, 20047575
- NMNAT3 (nicotinamide nucleotide adenylyltransferase 3): PMID 24155910, 20954240, 21504897, 20117162, 24739386, 24739386
- MUC7 (mucin 7, secreted): PMID 21104016, 23373462, 22008468, 22029897, 24166770
- PARP2 (poly(ADP-ribose) polymerase 2): PMID 24195366, 24689236, 21870279, 21946623, 24360018, 24527792
- MTG1 (mitochondrial ribosome associated GTPase 1): PMID 23387468, 23708130, 23069387, 23321384, 24722920
- REG3A (regenerating family member 3 alpha): PMID 20823538, 21933152, 21933152, 20097157, 23369253, 24748324
- HSD17B6 (hydroxysteroid 17-beta dehydrogenase 6): PMID 20432935, 21476439, 20358824, 22479398, 23111000, 24382268
- STK11 (serine/threonine kinase 11): PMID 19940131, 23349504, 23349504, 24241058, 24241058
- PGAP1 (post-GPI attachment to proteins inositol deacylase 1): PMID 23240497, 22819213, 24216102, 20470215, 20388721, 20388721
- P2RY2 (purinergic receptor P2Y2): PMID 21196323, 22781627, 20113349, 21794079, 22383490, 22553206
- MAPK3 (mitogen-activated protein kinase 3): PMID 23651845, 20647743, 20926581, 23240583, 20400328, 24366394
- MERTK (MER proto-oncogene, tyrosine kinase): PMID 20210774, 20798531, 21624404, 20112355, 22700711, 23123743
- GLUD1 (glutamate dehydrogenase 1): PMID 21979093, 20834161, 23792965, 21984906, 23040397, 22698447
- UBL4A (ubiquitin like 4A): PMID 23868449, 22519976, 20127344, 23142419, 23142419
- APRT (adenine phosphoribosyltransferase): PMID 21598001, 23066506, 22844811, 22835139, 22280445, 22185573
- PPARG (peroxisome proliferator activated receptor gamma): PMID 21743967, 22759919, 21133850, 20814433, 22142990, 22155371
- SLC26A1 (solute carrier family 26 member 1): PMID 21206700, 22952804, 21332190, 23458878, 24186471, 23257428
- WDTC1 (WD and tetratricopeptide repeats 1): PMID 20435888, 20113349, 21994945, 23132482, 21958115, 20957679
- CFB (complement factor B): PMID 20154096, 24382494, 23893107, 22538462, 24397549, 20824065
- HEBP1 (heme binding protein 1): PMID 21721157, 23514035, 23514035, 21638050, 24260155, 24846271
- NDUFA5 (NADH:ubiquinone oxidoreductase subunit A5): PMID 22921947, 22489458, 21218824, 22337358, 22380510, 21875112
- ATP8A2 (ATPase phospholipid transporting 8A2): PMID 20659681, 21967745, 23212377, 19674847, 22900140, 24791417
- TNF (tumor necrosis factor): PMID 24629563, 24020447, 20720266, 20720266, 24287278
- EREG (epiregulin): PMID 21507066, 20136693, 20210774, 20798531, 22070562, 21624404
- SORD (sorbitol dehydrogenase): PMID 21863476, 23498864, 23498864, 22883556, 22752181, 21346271
- ART1 (ADP-ribosyltransferase 1): PMID 22781627, 21641039, 19796917, 19796917, 24748324
- ESR1 (estrogen receptor 1): PMID 19592035, 21884022, 21738528, 21397017, 21554883, 21335947
- BMAL1 (basic helix-loop-helix ARNT like 1): PMID 21416482, 22316301, 19897060, 21416483, 22844791
- NAPRT (nicotinate phosphoribosyltransferase): PMID 24097869, 24097869, 22506415, 24660633, 23465591
- ME3 (malic enzyme 3): PMID 20528775, 24386145, 22010850, 20127344, 22016984, 20824065
